16478745-SuppTable1
Homo sapiens, Harmonizome dataset GeneSigDB Published Gene Signatures

Study: PMID:16478745
Link: http://genesigdb.org/genesigdb/signaturedetail.jsp?signatureId=16478745-SuppTable1
Set type: PubMedID
Association: gene-PubMedID associations by PubMedID of publication reporting gene signature
Measurement: association by data aggregation

Genes (201):
KIF11, NUSAP1, CHEK1, ARHGEF12, CX3CR1, STIL, STAT5B, RFC4, STIP1, PIGV, CDCA8, E2F8, COX7B, LMNB1, PSMD12, FRY, CENPA, ITCH, NUP93, FBXO5, BIRC5, GTPBP4, MCM4, SNRPC, KIF4A,
MCM2, H2AZ2, CDCA3, MRPS17, RAD54B, UBE2N, E2F1, MIS18A, POLQ, CRTC3, HCCS, CDKN3, LAGE3, LTBP3, DSN1, CDK2, BUB1B, TMPO, GMPS, TOMM70, CENPU, TROAP, CKS2, CRY2, SPAG5,
AURKA, NF1, MRPL15, DIXDC1, RUNX1, CDC25A, IFT88, KPNA2, CENPF, OIP5, CEP55, IFT46, ZWINT, DSCC1, HJURP, TUBA1A, TXN, NEK2, GINS1, BUB1, CTDSP1, CCNB1, MELK, NYNRIN, VRK1,
SIRT3, RACGAP1, CIRBP, PSMA7, NCAPG2, HMGB3, RAB5IF, EXO1, TXNRD1, ZFP2, NUDT1, CDK1, ESPL1, APOBEC3B, KIF20A, KIFC1, RNASE4, BYSL, SNRPF, MKI67, RRM2, TBC1D17, EZH2, KIF14, PIMREG,
CDC45, PTTG1, CMC2, KIF13B, ELOC, PARPBP, TRIP13, FOXM1, DONSON, CENPE, SLC25A10, H4C2, CCNB2, ORMDL2, TPT1, AASS, KIF2C, TTK, TPX2, MCM10, STMN1, ECT2, CENPI, DNAJC9, UBE2C,
TOP2A, PFDN6, NME5, BBOF1, CCNE2, PKMYT1, SYNC, CCNA2, SHMT2, ASPM, TIMELESS, BOLA2, KIF15, FBXO16, JPT1, GTSE1, CFAP69, JHY, TUBA1C, MCM3, SESN1, NBR1, HMMR, NDC80, DEAF1,
DDX39A, WDR19, ZNF862, NCAPG, DLGAP5, DYNC2H1, SLC52A2, PTTG3P, BLM, MARCHF8, FEN1, LAMB2, PLK1, TACC3, TIMM10, BBS1, ECHDC2, GFOD3P, NCAPH, CDC20, PDSS1, CCT5, RNASEH2A, AKAP11, CENPN,
SMARCA2, CASP9, QPRT, MARS1, DZANK1, ARHGEF40, TUBA1B, RAD51, AURKB, SNX1, CYBRD1, SLC24A1, MYBL2, POLR2K, MPHOSPH8, MAD2L1, PRC1, SLC7A5, RGPD6, STARD13, JMJD6, NME1-NME2, MCM6, H2AZ1, FOS,
HMCES
